Genetta thierryi: curated Gene Ontology annotations
Source: UniProt-GOA
Evidence codes: ISS sequence or structural similarity

mitochondrial inner membrane (cellular component, GO:0005743)
- MT-CYB (Cytochrome b): located in, ISS
